Organism: Schizosaccharomyces pombe
Source: Gene Ontology annotations
Aspect: molecular function
Evidence codes: IBA biological aspect of ancestor; IEA electronic annotation

Genes annotated directly (1):
- ade5: enables, IEA; IBA

GO term: phosphoribosylglycinamide formyltransferase activity
Catalysis of the reaction: 10-formyltetrahydrofolate + N1-(5-phospho-D-ribosyl)glycinamide = tetrahydrofolate + N2-formyl-N1-(5-phospho-D-ribosyl)glycinamide.
Identifier: GO:0004644
Parent terms: is a hydroxymethyl-, formyl- and related transferase activity
